Organism: Homo sapiens
Source: Gene Ontology annotations
Aspect: biological process
Evidence codes: IBA biological aspect of ancestor; IEA electronic annotation

Genes annotated directly (2):
- AP3S1 (adaptor related protein complex 3 subunit sigma 1): involved in, IEA
- AP3S2 (adaptor related protein complex 3 subunit sigma 2): involved in, IEA

Genes annotated directly: involved in, IBA (8):
- AP3M2 (adaptor related protein complex 3 subunit mu 2)
- AP3D1 (adaptor related protein complex 3 subunit delta 1)
- VTI1B (vesicle transport through interaction with t-SNAREs 1B)
- AP1M2 (adaptor related protein complex 1 subunit mu 2)
- AP3M1 (adaptor related protein complex 3 subunit mu 1)
- AP1M1 (adaptor related protein complex 1 subunit mu 1)
- VTI1A (vesicle transport through interaction with t-SNAREs 1A)
- AP2M1 (adaptor related protein complex 2 subunit mu 1)

Further genes annotated to more specific terms (13):
AP1G1, CCDC91, RBSN, AP4M1, GAK, IGF2R, M6PR, EHD3, LAPTM5, CLN3, ANKFY1, LAMP1, SORT1

GO term: Golgi to vacuole transport
The directed movement of substances from the Golgi to the vacuole.
Identifier: GO:0006896
Synonyms: Golgi to vacuole vesicle-mediated transport
Parent terms: is a post-Golgi vesicle-mediated transport; is a vacuolar transport
Child terms with annotated genes: Golgi to lysosome transport (13)
